Organism: Homo sapiens
Source: miEAA, GO Annotations indirect mature

microRNAs (99):
- hsa-miR-548d-3p
- hsa-miR-146b-5p
- hsa-miR-6845-5p
- hsa-miR-4529-5p
- hsa-miR-335-5p
- hsa-miR-504-3p
- hsa-miR-1233-5p
- hsa-miR-4519
- hsa-miR-4456
- hsa-miR-4446-3p
- hsa-miR-125a-3p
- hsa-miR-504-5p
- hsa-miR-186-5p
- hsa-miR-101-3p
- hsa-miR-4723-3p
- hsa-miR-577
- hsa-miR-4741
- hsa-miR-6769b-5p
- hsa-miR-607
- hsa-miR-375-3p
- hsa-miR-4726-5p
- hsa-miR-6733-3p
- hsa-miR-5583-3p
- hsa-miR-128-2-5p
- hsa-miR-541-3p
- hsa-miR-592
- hsa-miR-19b-1-5p
- hsa-miR-6762-5p
- hsa-miR-4520-2-3p
- hsa-miR-6778-5p
- hsa-miR-6768-3p
- hsa-miR-200b-5p
- hsa-miR-6509-5p
- hsa-miR-31-5p
- hsa-miR-548bb-3p
- hsa-miR-6769b-3p
- hsa-miR-30a-5p
- hsa-miR-4517
- hsa-miR-31-3p
- hsa-miR-6800-3p
- hsa-miR-133a-5p
- hsa-miR-133b
- hsa-miR-6877-5p
- hsa-miR-764
- hsa-miR-548h-3p
- hsa-miR-597-5p
- hsa-miR-122-5p
- hsa-miR-6847-5p
- hsa-miR-2467-3p
- hsa-miR-4675
- hsa-miR-483-5p
- hsa-miR-124-3p
- hsa-miR-2054
- hsa-miR-2278
- hsa-miR-3646
- hsa-miR-200b-3p
- hsa-miR-125b-5p
- hsa-miR-3187-3p
- hsa-miR-200c-3p
- hsa-miR-548z
- hsa-miR-6816-3p
- hsa-miR-218-5p
- hsa-miR-4721
- hsa-miR-146a-5p
- hsa-miR-1252-3p
- hsa-miR-3934-5p
- hsa-miR-98-5p
- hsa-miR-4753-5p
- hsa-miR-483-3p
- hsa-miR-340-5p
- hsa-miR-6769a-5p
- hsa-miR-4779
- hsa-miR-4640-5p
- hsa-miR-221-3p
- hsa-miR-16-5p
- hsa-miR-1-3p
- hsa-miR-1304-3p
- hsa-miR-6508-3p
- hsa-miR-4520-3p
- hsa-miR-548ac
- hsa-miR-6881-5p
- hsa-miR-6499-3p
- hsa-miR-1227-5p
- hsa-miR-92a-2-5p
- hsa-miR-3936
- hsa-miR-7110-3p
- hsa-miR-4722-5p
- hsa-miR-155-5p
- hsa-miR-3678-3p
- hsa-miR-4687-3p
- hsa-miR-3613-3p
- hsa-miR-4725-5p
- hsa-miR-490-3p
- hsa-miR-128-1-5p
- hsa-miR-654-5p
- hsa-miR-3183
- hsa-miR-185-5p
- hsa-miR-331-5p
- hsa-miR-320c

microRNA set: regulation of osteoblast proliferation (GO:0033688)
